Gene set: JUND_T47D_hg19_2
Species: Homo sapiens
Database: Harmonizome dataset ENCODE Transcription Factor Binding Site Profiles
Set type: transcription factor binding site profile
Association: gene-transcription factor binding site profile associations by binding of transcription factor near transcription start site of gene in cell line
Measurement: transcription factor DNA-binding by ChIP-seq

Genes (223):
TBL1X, KLF6, TPM3, SNORD36A, NEK6, TFF1, UNC13D, NFAT5, MIR548AD, FUNDC2, IER3, ID4, HOXC10, PHF1, SYT8, LMCD1, LSMEM1, PTPN21, GATA3, POLR1G, VTRNA1-2, FOSL2, ANKRD13A, SNORA50C, MIR4733,
C1QTNF6, BTG3, LOC100130264, MED13L, H2BC21, AGR2, B3GALT4, MIR663A, PHACTR1, SHC3, MIR205, SNORD80, MIR3648-1, CRNDE, RPS29, RAD23B, DUSP14, P4HTM, SNORD35A, MIR3926-2, CLU, CAMTA1, FAM53C, SGMS2, TNFRSF12A,
RRAS, PGCKA1, LINC00273, NF1, SNORD4B, ITGB1, S100A2, FMN1, FREM2, BFSP1, SGK3, SF3B6, SNORD42A, H2AC21, SNORD104, KRT80, CT62, BCL3, MACC1, DSCAM-AS1, DNAJC5B, KBTBD4, SLFN12, MIR663B, ROCK1P1,
RNU11, SLC4A7, MAP7D1, JUN, SNORD34, PRECSIT, KMT5C, ETFA, RPN2, DNAJB14, SERPINA1, MIR4472-2, VEPH1, RHBDF1, PPP2R5B, TMEM105, KRT8, POU2F3, PDZK1, KAT6A, ANXA11, MIR4282, THOC6, STAT3, NDUFS3,
E2F6, MIR1248, TMEM205, BCAR1, FRS2, CTNNA1, HES1, SNORD81, KDSR, ABCC11, DTNA, PPP1R13L, C18orf63, SEMA3C, SNORA4, OLR1, TLCD1, MS4A7, MBNL2, RBL2, POGLUT3, HDAC7, MIR4756, TMSB4X, H4C4,
DAPK3, MIR1538, SCRN1, MROH8, SNORD47, KRT18, RIT1, PLCE1, AMOTL2, KRTAP3-2, CAPS2, ZNF341, HEXB, TTI2, SMARCD2, ANKRD22, SNORA63, WASF2, HSPB8, ZNF24, H4C3, ZNF274, ATRAID, ARID1A, PLS1,
EPCAM, CCNI, SPINT1, KRTAP3-1, LGALS8, MIR4429, RNU4ATAC, ZBTB7B, GREB1, EGOT, NR2F2, INO80C, ZNF281, TRAF4, PATJ, LINC00862, UBALD2, CAP2, NDUFAF3, AGR3, SRI, MIR3175, KCTD20, ABCA12, ESR1,
SNORA81, TRPS1, GRHL2, H2AC20, BCL9L, MIR3664, EHMT1, KCTD3, GLYCTK, NEAT1, TAGLN2, ARRDC1-AS1, MIR4530, RFESD, SINHCAF, MIR3687-1, MIR425, H2BC4, LOC647323, SCAF1, TRIB1, H4C5, SNORA25, PXT1, PA2G4P4,
KLC1, HCFC1R1, DUSP8, EDN1, MIR3926-1, WWP1, H4C2, CUEDC1, MIR4492, FLJ13224, MPV17, SH2D3A, SNORD36C, MIR4715, H2AC6, ZNF669, GLYATL1, KMT2E, HEXIM1, WDR74, CENATAC, STX19, NAALADL2
